Organism: Rattus norvegicus
Source: Gene Ontology annotations
Aspect: biological process
Evidence codes: IBA biological aspect of ancestor; IEA electronic annotation; IMP mutant phenotype; ISO sequence orthology; ISS sequence or structural similarity

Genes annotated directly (6):
- Camk2d (calcium/calmodulin-dependent protein kinase II delta): involved in, IMP PMID:17267544
- Ccnd1 (cyclin D1): involved in, ISS; IEA; ISO
- Cdc25a (cell division cycle 25A): involved in, ISS; IBA; ISO
- Cdc25b (cell division cycle 25B): involved in, ISS; IBA; ISO
- Cdk4 (cyclin-dependent kinase 4): involved in, ISS; ISO
- Smarcd3 (SWI/SNF related BAF chromatin remodeling complex subunit D3): involved in, IMP PMID:23110084

Genes annotated directly: acts upstream of or within, ISO (7):
Wnt10b Sin3a App Mta3 Pbx1 Hspa2 Brd4

Genes annotated directly: involved in, ISO (5):
- Fbxo5 (F-box protein 5)
- Rrm1 (ribonucleotide reductase catalytic subunit M1)
- Vps4b (vacuolar protein sorting 4 homolog B)
- Pim1 (Pim-1 proto-oncogene, serine/threonine kinase)
- Rad51b (RAD51 paralog B)

Genes annotated directly: involved in, IEA; ISO (9):
- Ccnb1 (cyclin B1)
- Cdc7 (cell division cycle 7)
- Cdk1 (cyclin-dependent kinase 1)
- Dtl (denticleless E3 ubiquitin protein ligase adapter)
- Rab11a (RAB11a, member RAS oncogene family)
- Rad51c (RAD51 paralog C)
- Rcc2 (regulator of chromosome condensation 2)
- Rrm2b (ribonucleotide reductase regulatory TP53 inducible subunit M2B)
- Stox1 (storkhead box 1)

GO term: positive regulation of G2/M transition of mitotic cell cycle
Any signaling pathway that activates or increases the activity of a cell cycle cyclin-dependent protein kinase to modulate the switch from G2 phase to M phase of the mitotic cell cycle.
Identifier: GO:0010971
Synonyms: positive regulation of mitotic entry
Parent terms: is a regulation of G2/M transition of mitotic cell cycle; is a positive regulation of mitotic cell cycle phase transition; is a positive regulation of cell cycle G2/M phase transition
Regulates: positively regulates G2/M transition of mitotic cell cycle
